Transcription factor: ZNF778 (zinc finger protein 778)
Species: Homo sapiens
Database: ChEA3 tissue library, osteoblast
Content: genes co-expressed with the factor in samples of this tissue

Co-expressed genes (300):
SLC7A6, SS18L1, CHST15, RAF1, SPTAN1, IPPK, SUN1, ARMCX5, PSME4, OXSR1, TASOR2, SGPL1, IGLV5-52, FAM168B, PHLPP2, ANKRD52, ZNF45, KIF5B, MICAL3, KIF1B, TMEM117, SLC37A3, PCSK7, TRAPPC10, SETD2,
PLK2, RP11-521C10.1, IREB2, EIF4ENIF1, YTHDC2, ZNF671, PFN1P6, HIPK1, ZBTB18, AFAP1, PALS1, CTNNA1, AP1G1, AMMECR1L, BTN2A3P, USP38, MFAP3, LUZP1, XPNPEP1, SMC5, AP4E1, SOCS7, SCYL2, DAGLA, LRP6,
RC3H2, VCL, ZNF134, NEU3, SCAF11, KLHL18, FAM199X, SON, ZSCAN32, EDIL3, CDK15, TNFAIP1, ZNF17, XXYLT1, ZNF789, GON4L, NDST1, OTUD4, ZNF304, ROR1, RIMKLB, BTBD3, DAG1, ZFP69B, ZNF398,
EIF4G2, SGMS2, FZD7, ZNF548, PTGFRN, ZNF318, ZNF597, DHX29, DDHD2, SACS, PLEKHA8, EOGT, SLC35F4, PDPK1, EVI5, AJUBA, CAMSAP1, UBE3C, OCRL, EBLN2, ZBTB5, PRDM15, PDLIM5, MYSM1, BEND7,
ZNF594, MEST, RP1-179N16.3, ZNF614, DPYSL3, UBR3, FHIP2A, WDFY1, ANKRD40, TGFBR1, UBP1, ZNF287, AFF4, CDK12, PRP4K, EXOG, VCAN, ZNF439, ATP11C, CILK1, SEPTIN2, OR2C3, NOMO1, BTAF1, NAP1L3,
STK38, ZNF512B, MYH9, THOC2, SLC25A44, CALD1, FARP2, RP1-272E8.1, DAAM1, SLC9A6, ATP2A2, SYNJ2, PARVA, NF1, RPN2, TANC1, C2CD2L, PAFAH1B1, CSRNP2, DDI2, PHLDB2, OTUD3, MAN1A2, PITX2, USP46,
CCN2, KMT5B, PLS3, ATP11B, VNN1, RP11-686D22.7, KCTD20, RYR3, TNKS2, CCDC183, RNF216, LL0XNC01-116E7.1, PHAF1, KIAA1755, CTNND1, FLNA, CLASP2, LMO7, RAB3GAP1, DGKE, SMURF1, PHF8, CARD10, CAPRIN2, DYNC1H1,
ATXN1L, PPP1R12A, TMEM131L, CSPP1, RP11-536L3.4, NAA35, ATRN, LPGAT1, FAM91A1, ZDHHC17, PPIP5K2, PPM1B, IDE, GGNBP2, TAF5L, ATP5F1AP10, CRY1, ELP1, MRPS31P5, DACT1, ZNF418, ZNF491, POMT1, TAF2, ZNF700,
ENC1, SEC24D, PPP3CC, ANKRD13C, TBC1D3P5, DPP8, PTPRJ, TEX14BP, ZBTB40, CASP3, CANX, FSTL1, TOP2B, NKTR, PKNOX2, MFN1, TEAD1, NRBP1, ZHX1, PGM3, HYCC2, ALS2, SRPK2, DSP, PHTF2,
KLHL20, ARMCX4, ALDH1B1, RIMS1, RPS6KC1, PAXBP1, MICAL2, MTCL2, GAPVD1, SLC16A14, TOR1B, PLAC8L1, RNF19A, PDZD8, GAPDHS, CCDC85C, TLCD4-RWDD3, ACTR2, MAN2A1, ADAMTS2, FNBP4, STK39, MBNL1, CAMK2G, CR2,
LGALS2, OSBPL7, ZNF776, CYP2E1, OGA, ANKRD17, LMBR1, ENTPD4, AREL1, PLEKHG4, NEK7, FAM107B, LAG3, STX16-NPEPL1, PCDHGB5, PP2D1, ZNF154, AOC1, NAA25, ZNF112, GBF1, DNM1L, RP11-219A15.1, CELSR2, RALGAPB,
PRPS1P2, AZIN1, SHOC2, H1-9P, MAPK1, RP4-635A23.4, DSTNP1, ZFP3, PDIK1L, PPP1R15B, MIER3, PRICKLE1, TRAF5, ZNF343, PTPN3, AC005077.14, PPT2-EGFL8, RBM44, FBXW11, WRN, MED14, KDM5B, NCKAP1, SEC24B, MYH3
